# nuclear exosome (RNase complex)

Organism: Macaca mulatta
Source: Gene Ontology annotations
Aspect: cellular component
Evidence codes: IBA biological aspect of ancestor; IEA electronic annotation

A ribonuclease complex that has 3-prime to 5-prime processive and distributive hydrolytic exoribonuclease activity and endoribonuclease activity, producing 5-prime-phosphomonoesters. Participates in a multitude of cellular RNA processing and degradation events preventing nuclear export and/or translation of aberrant RNAs. Restricted to processing linear and circular single-stranded RNAs (ssRNA) only. RNAs with complex secondary structures may have to be unwound or pre-processed by co-factors prior to entering the complex, esp if the 3-prime end is structured.

Genes annotated directly (1):
- EXOSC9 (exosome component 9): part of, IEA; IBA

Genes annotated directly: part of, IBA; IEA (4):
DIS3, EXOSC10, EXOSC2, EXOSC3

Genes annotated directly: part of, IBA (6):
A0A5F7ZBM1, EXOSC1, EXOSC4, EXOSC5, EXOSC7, EXOSC8

Genes annotated directly: colocalizes with, IEA (4):
WDR74, MTREX, MPHOSPH6, NVL

Identifier: GO:0000176
Synonyms: eukaryotic exosome multienzyme ribonuclease complex; nuclear exosome (ribonuclease complex); nuclear exosome multienzyme ribonuclease complex
Parent terms: is a exosome (RNase complex); is a nuclear protein-containing complex; part of nuclear lumen
